Organism: Danio rerio
Source: Gene Ontology annotations
Aspect: biological process
Evidence codes: IBA biological aspect of ancestor; IEA electronic annotation; IGI genetic interaction; IMP mutant phenotype; ISS sequence or structural similarity

Genes annotated directly (11):
- stat4 (signal transducer and activator of transcription 4): involved in, IBA
- stat5a (signal transducer and activator of transcription 5a): acts upstream of or within, IMP PMID:19772888; IGI with ZFIN:ZDB-MRPHLNO-100427-10, ZFIN:ZDB-MRPHLNO-120524-9 PMID:21421851
- tyk2 (tyrosine kinase 2): involved in, IEA
- clcf1 (cardiotrophin like cytokine factor 1): involved in, IEA
- stat1b (signal transducer and activator of transcription 1b): involved in, IBA; IEA
- jak1 (Janus kinase 1): involved in, ISS; IBA
- jak3 (Janus kinase 3 (a protein tyrosine kinase, leukocyte)): involved in, IBA; IEA
- stat2 (signal transducer and activator of transcription 2): involved in, IBA
- stat3 (signal transducer and activator of transcription 3 (acute-phase response factor)): acts upstream of or within, IMP PMID:23901114 | involved in, IBA
- cntf (ciliary neurotrophic factor): involved in, IBA
- socs5b (suppressor of cytokine signaling 5b): involved in, IEA

GO term: cell surface receptor signaling pathway via JAK-STAT
A cell surface receptor signaling pathway in which ligand binding causes the receptor to dimerize, bringing the receptor-associated JAKs into close proximity. The JAKs then phosphorylate and activate each other on tyrosine residues.This leads to the activation of associated STAT protein, causing the STATs to dissociate from the receptor, translocate to the nucleus. The pathway ends with regulation of target gene expression by STAT proteins.
Identifier: GO:0007259
Synonyms: JAK-STAT signal transduction; receptor signaling pathway via JAK-STAT
Parent terms: is a cell surface receptor signaling pathway via STAT
